thermosensory behavior
Rattus norvegicus, Gene Ontology annotations

Behavior that is dependent upon the sensation of temperature.

Identifier: GO:0040040
Synonyms: behavioral response to temperature stimulus; behavioural response to temperature stimulus; thermosensory behaviour
Parent terms: is a behavior; is a response to temperature stimulus
Aspect: biological process
Evidence codes: ISO sequence orthology

Genes annotated directly (2):
- Scn11a (sodium voltage-gated channel alpha subunit 11): involved in, ISO
- Slc12a5 (solute carrier family 12 member 5): acts upstream of or within, ISO
